Disease: Sjogren's syndrome
Species: Rattus norvegicus
Database: Alliance of Genome Resources disease annotations
Description: An autoimmune disease that involves attack of immune cells which destroy the exocrine glands that produce tears and saliva.
Identifier: DOID:12894
Synonyms: Sicca Syndrome; Sjogren Syndrome; Sjögren syndrome; xerodermosteosis
Parent terms: is a autoimmune disease of exocrine system; is a dry eye syndrome; is a rheumatoid arthritis; is a Xerostomia
Evidence codes: IEA electronic annotation; IEP expression pattern

Associated genes (60):
- Il2ra (interleukin 2 receptor subunit alpha): implicated via orthology, IEA based on Il2ra (Mmu)
- Apoe (apolipoprotein E): implicated via orthology, IEA based on APOE (Hsa)
- RT1-Ba (RT1 class II, locus Ba): implicated via orthology, IEA based on HLA-DQA1 (Hsa)
- Traf3ip2 (Traf3 interacting protein 2): implicated via orthology, IEA based on Traf3ip2 (Mmu)
- Aire (autoimmune regulator): implicated via orthology, IEA based on Aire (Mmu)
- Map3k14 (mitogen-activated protein kinase kinase kinase 14): implicated via orthology, IEA based on Map3k14 (Mmu)
- RT1-Bb (RT1 class II, locus Bb): implicated via orthology, IEA based on HLA-DQB1 (Hsa)
- Tnf (tumor necrosis factor): marker, IEP PMID:24941846 | implicated via orthology, IEA based on TNF (Hsa)
- Tnfsf13b (TNF superfamily member 13b): implicated via orthology, IEA based on Tnfsf13b (Mmu)
- Thbs1 (thrombospondin 1): implicated via orthology, IEA based on Thbs1 (Mmu)
- Il18 (interleukin 18): marker via orthology, IEA based on IL18 (Hsa)
- Cast (calpastatin): implicated via orthology, IEA based on CAST (Hsa)
- Ca2 (carbonic anhydrase 2): implicated via orthology, IEA based on CA2 (Hsa)
- Reg1a (regenerating family member 1 alpha): marker via orthology, IEA based on REG1A (Hsa)
- Muc5ac (mucin 5AC, oligomeric mucus/gel-forming): marker via orthology, IEA based on MUC5AC (Hsa)
- Il1rn (interleukin 1 receptor antagonist): marker via orthology, IEA based on IL1RN (Hsa)
- Hnrnph1 (heterogeneous nuclear ribonucleoprotein H1): implicated via orthology, IEA based on HNRNPH1 (Hsa)
- E2f1 (E2F transcription factor 1): implicated via orthology, IEA based on E2f1 (Mmu)
- Muc19 (mucin 19, oligomeric): marker via orthology, IEA based on MUC19 (Hsa) | implicated via orthology, IEA based on Muc19 (Mmu)
- Cyp1a1 (cytochrome P450, family 1, subfamily a, polypeptide 1): implicated via orthology, IEA based on CYP1A1 (Hsa)
- RT1-Db2 (RT1 class II, locus Db2): implicated via orthology, IEA based on HLA-DRB1 (Hsa)
- Id3 (inhibitor of DNA binding 3): implicated via orthology, IEA based on Id3 (Mmu)
- Il2 (interleukin 2): implicated via orthology, IEA based on Il2 (Mmu)
- Pon1 (paraoxonase 1): marker via orthology, IEA based on PON1 (Hsa)
- Ca1 (carbonic anhydrase 1): implicated via orthology, IEA based on CA1 (Hsa)
- Satb1 (SATB homeobox 1): implicated via orthology, IEA based on Satb1 (Mmu)
- Ctla4 (cytotoxic T-lymphocyte-associated protein 4): marker via orthology, IEA based on CTLA4 (Hsa) | implicated via orthology, IEA based on CTLA4 (Hsa)
- Icam1 (intercellular adhesion molecule 1): marker via orthology, IEA based on ICAM1 (Hsa)
- Il4 (interleukin 4): implicated via orthology, IEA based on Il4 (Mmu)
- RT1-B (RT1 class II, locus B): implicated via orthology, IEA based on HLA-DQB1 (Hsa)
- RT1-Db1 (RT1 class II, locus Db1): implicated via orthology, IEA based on HLA-DRB1 (Hsa)
- Stat4 (signal transducer and activator of transcription 4): implicated via orthology, IEA based on STAT4 (Hsa)
- Il6 (interleukin 6): implicated via orthology, IEA based on IL6 (Hsa) | marker via orthology, IEA based on IL6 (Hsa)
- Mmp9 (matrix metallopeptidase 9): marker via orthology, IEA based on MMP9 (Hsa)
- Il23r (interleukin 23 receptor): marker via orthology, IEA based on IL23R (Hsa)
- Ptpn22 (protein tyrosine phosphatase, non-receptor type 22): implicated via orthology, IEA based on PTPN22 (Hsa)
- Bst2 (bone marrow stromal cell antigen 2): marker via orthology, IEA based on BST2 (Hsa)
- Txlna (taxilin alpha): implicated via orthology, IEA based on TXLNA (Hsa)
- Hmox1 (heme oxygenase 1): marker, IEP PMID:24941846
- Vim (vimentin): implicated via orthology, IEA based on VIM (Hsa)
- Rorc (RAR-related orphan receptor C): implicated via orthology, IEA based on Rorc (Mmu)
- Il10 (interleukin 10): implicated via orthology, IEA based on IL10 (Hsa)
- Bdnf (brain-derived neurotrophic factor): marker via orthology, IEA based on BDNF (Hsa)
- Crp (C-reactive protein): marker via orthology, IEA based on CRP (Hsa)
- Selp (selectin P): marker via orthology, IEA based on SELP (Hsa)
- Muc16 (mucin 16, cell surface associated): marker via orthology, IEA based on MUC16 (Hsa)
- Lta (lymphotoxin alpha): marker via orthology, IEA based on LTA (Hsa) | implicated via orthology, IEA based on LTA (Hsa)
- Ccr7 (C-C motif chemokine receptor 7): implicated via orthology, IEA based on Ccr7 (Mmu)
- Il13 (interleukin 13): marker via orthology, IEA based on IL13 (Hsa)
- Gdnf (glial cell derived neurotrophic factor): marker via orthology, IEA based on GDNF (Hsa)
- St14 (ST14 transmembrane serine protease matriptase): implicated via orthology, IEA based on St14 (Mmu)
- Cyp19a1 (cytochrome P450, family 19, subfamily a, polypeptide 1): implicated via orthology, IEA based on Cyp19a1 (Mmu)
- Nefl (neurofilament light chain): marker via orthology, IEA based on NEFL (Hsa)
- Ccr5 (C-C motif chemokine receptor 5): implicated via orthology, IEA based on CCR5 (Hsa)
- Cd40lg (CD40 ligand): marker via orthology, IEA based on CD40LG (Hsa)
- Fas (Fas cell surface death receptor): marker via orthology, IEA based on FAS (Hsa) | implicated via orthology, IEA based on Fas (Mmu)
- Ifng (interferon gamma): marker via orthology, IEA based on IFNG (Hsa)
- Mmp3 (matrix metallopeptidase 3): marker via orthology, IEA based on MMP3 (Hsa)
- Nfkbia (NFKB inhibitor alpha): implicated via orthology, IEA based on Nfkbia (Mmu)
- Tgfb1 (transforming growth factor, beta 1): implicated via orthology, IEA based on Tgfb1 (Mmu)
